Organism: Rattus norvegicus
Source: Rat Genome Database disease ontology annotations
Evidence codes: ISO sequence orthology

Genes annotated directly (1):
- Serpinf1 (serpin family F member 1): ISO PMID:20714746

Shown not to apply (1):
- Itga2 (integrin subunit alpha 2): no association, ISO PMID:16157382

Disease: venous tributary occlusion of retina
An obstruction occurring within any of the branches of the central retinal vein.
Identifier: DOID:13514
Synonyms: branch retinal occlusion; Branch Retinal Vein Occlusion; Branch retinal vein thrombosis; BRVO; BRVT; BVO
Parent terms: is a retinal vein occlusion; is a retinal vascular occlusion
